Organism: Homo sapiens
Source: DisGeNET, all sources
Class: Neoplastic Process

Score 0.1 to 0.3 (3):
BRCA1, BRCA2, ESR1

Score below 0.1, mostly text-mined (21):
ATM, CHEK2, ERBB2, CYP19A1, PGR, XCL1, PALB2, CPM, FANCC, FGFR2, HIF1A, HPR, LMNA, MT-CO2, NBN, PTEN, PTGS2, RAD50, BRCA3, TMEM135, MTCO2P12

Disease: Contralateral breast cancer
UMLS: C1096616
